Cell type: Mural cell, Cavernosum
Species: Homo sapiens
Database: CellMarker 2.0
Cell Ontology: CL:0008034
Papers: Somatic MAP3K3 and PIK3CA mutations in sporadic cerebral and spinal cord cavernous malformations. Brain : a journal of neurology 2021 (PMID 33729480)
Tissue: Cavernosum
Condition: normal

Marker genes (3):
- PDGFRB (platelet derived growth factor receptor beta): experiment (PMID 33729480)
- ACTA2 (actin alpha 2, smooth muscle): experiment (PMID 33729480)
- PDLM3: experiment (PMID 33729480)
